# Abnormal Microglial Cell Physiology MP:0003691

Organism: Mus musculus
Source: Enrichr library MGI Mammalian Phenotype Level 4 2024
Set type: genes associated with a phenotype
Resource: http://www.informatics.jax.org/

Genes (31):
- Aqp4 (aquaporin 4)
- Atm (ataxia telangiectasia mutated)
- C9orf72 (C9orf72, member of C9orf72-SMCR8 complex)
- CCL13
- Ccr2 (C-C motif chemokine receptor 2)
- Cd200 (CD200 molecule)
- Clcn2 (chloride channel, voltage-sensitive 2)
- Clcn3 (chloride channel, voltage-sensitive 3)
- Cx3cr1 (C-X3-C motif chemokine receptor 1)
- Dock3 (dedicator of cyto-kinesis 3)
- Egr1 (early growth response 1)
- Eif2b5 (eukaryotic translation initiation factor 2B, subunit 5 epsilon)
- Grn (granulin)
- Idua (iduronidase, alpha-L)
- Ifnb1 (interferon beta 1, fibroblast)
- Il6 (interleukin 6)
- Kcnk13 (potassium channel, subfamily K, member 13)
- Lep (leptin)
- Lyn (Lyn proto-oncogene, Src family tyrosine kinase)
- Psap (prosaposin)
- Myd88 (myeloid differentiation primary response gene 88)
- Parp1 (poly (ADP-ribose) polymerase family, member 1)
- Plat (plasminogen activator, tissue)
- Plg (plasminogen)
- Pten (phosphatase and tensin homolog)
- Ptger2 (prostaglandin E receptor 2 (subtype EP2))
- Rhbdf2 (rhomboid 5 homolog 2)
- Cd36 (CD36 molecule)
- Ticam1 (TIR domain containing adaptor molecule 1)
- Tlr4 (toll-like receptor 4)
- Trem2 (triggering receptor expressed on myeloid cells 2)
